Gene list: positive regulation of Notch signaling pathway (GO:0045747)
Species: Caenorhabditis elegans
Database: WormEnrichr library Coexpression Predicted GO Biological Process 2018
Set type: genes predicted for the term from their co-expression with genes already linked to it

Genes (189):
set-16, sax-7, algn-12, fzr-1, gap-3, M04F3.5, let-765, let-526, cmtr-1, mcd-1, plx-1, dnj-25, lin-23, npp-9, rle-1, tpxl-1, dpy-22, atx-2, scc-2, unc-33, lat-1, sinh-1, tra-1, uba-1, tol-1,
apc-17, eel-1, zyg-8, ced-5, taf-2, mnk-1, fcho-1, sin-3, ehs-1, epc-1, rho-1, phm-2, nhl-2, mtm-9, glo-2, spe-39, arid-1, sumv-2, gld-4, npp-3, clr-1, npp-7, jmjd-2, rin-1, pms-2,
bet-1, gld-2, sur-2, aka-1, cpg-1, sam-10, par-3, tftc-1, rict-1, pxf-1, sqv-6, set-9, sqv-5, pqn-80, mrp-4, gcn-2, ttc-7, xpf-1, gex-3, rtel-1, rga-4, dot-1.1, ced-3, xrn-1, spr-5,
wve-1, clk-2, kin-4, ssl-1, atg-9, cpt-1, lem-2, daf-2, mtcu-2, cdk-5, smg-2, pup-2, ncl-1, lsy-12, F55F10.1, F22G12.4, ced-1, zfp-1, snrp-200, dna-2, nos-3, mbk-2, cbp-1, let-711, tbc-13,
let-19, zyg-9, scc-3, vps-15, mel-11, ddl-2, dagl-2, dhhc-8, wdr-20, nos-1, vps-50, hmp-2, spat-3, rha-2, unc-40, hrde-1, sut-2, unc-26, afd-1, C33A11.2, lin-41, snf-6, trpp-10, lin-7, rrf-3,
set-26, unc-71, rom-4, mrck-1, pole-1, kin-18, xpc-1, phkb-1, C01F1.6, max-2, pcf-11, Y57A10A.31, dcap-2, pad-1, pac-1, gex-2, psme-4, rsa-2, lpd-3, mdt-17, dhc-1, sec-16A.1, vab-1, cyld-1, lin-59,
klp-19, cyk-4, emb-30, tra-2, cyh-1, atm-1, ark-1, lit-1, swp-1, pifk-1A, hecd-1, wnk-1, pop-1, ced-7, hmr-1, lin-36, cnt-2, dab-1, lin-13, ama-1, unc-84, pigw-1, unc-34, egl-27, taf-6.2,
sos-1, ten-1, gla-3, mrp-7, let-418, spk-1, sel-8, F26F2.7, glp-1, mel-28, trr-1, daf-1, dog-1, sel-11
